onion bulb formation
Homo sapiens, Harmonizome dataset HPO Gene-Disease Associations

Repeated episodes of segmental demyelination and remyelination lead to the accumulation of supernumerary Schwann cells around axons, which is referred to as onion bulb formation. This finding affects peripheral nerves. (Human Phenotype Ontology, HP_0003383)

Link: http://compbio.charite.de/hpoweb/showterm?id=HP:0003383
Set type: phenotype
Association: gene-phenotype associations by mapping disease genes to disease phenotypes
Measurement: association by data aggregation

Genes (25):
MFN2 DCAF8 LMNA EGR2 ARHGEF10 FGD4 GJB1 GNB4 GDAP1 NEFL FIG4 DNM2 KIF1B PMP22 MTRFR PRX SBF2 NDRG1 LITAF SLC12A6 INF2 PRPS1 SBF1 MPZ SH3TC2
